Organism: Homo sapiens
Source: Gene Ontology annotations
Aspect: molecular function
Evidence codes: IBA biological aspect of ancestor; IDA direct assay; IEA electronic annotation; IMP mutant phenotype; TAS traceable author statement

Genes annotated directly (7):
- CYB5R1 (cytochrome b5 reductase 1): enables, TAS; IBA
- CYB5R2 (cytochrome b5 reductase 2): enables, IDA PMID:10611283; TAS; IBA
- CYB5R3 (cytochrome b5 reductase 3): enables, IMP PMID:10807796; IDA PMID:1400360; TAS PMID:1400360; IMP PMID:15953014; 6 more
- CYB5R4 (cytochrome b5 reductase 4): enables, IDA PMID:10611283; TAS; IBA; IEA
- CYB5R5 (cytochrome b5 reductase 5 (putative)): enables, TAS
- NQO1 (NAD(P)H quinone dehydrogenase 1): enables, TAS PMID:9579781
- POR (cytochrome p450 oxidoreductase): enables, IEA

GO term: cytochrome-b5 reductase activity, acting on NAD(P)H
Catalysis of the reaction: 2 Fe(III)-[cytochrome b5] + NAD(P)H = 2 Fe(II)-[cytochrome b5] + NAD(P)+ + H+.
Identifier: GO:0004128
Parent terms: is a oxidoreductase activity, acting on NAD(P)H, heme protein as acceptor
Child terms with annotated genes: cytochrome-b5 reductase activity, acting on NADH (5)
